Organism: Homo sapiens
Source: ChEA3, GTEx co-expression library
Content: the 300 genes whose expression follows the factor's most closely across GTEx samples

Co-expressed genes (300):
ZNF322, ZNF639, APOOL, RNASEH1, ZSCAN21, ICE1, CDC73, MBTPS2, IPO7, POLR1F, ZNF84, ALKBH8, MTX3, HMGN3-AS1, KRR1, DHX29, DNAJC24, RAB3GAP1, BPNT2, TSTD3P, SRFBP1, PCGF6, THAP1, ZSCAN20, ALG11,
AIMP1, ZNF501, KCTD18, CDC5L, LSM1, RIOK2, PITPNB, ZBTB38, ZNF70, TRMT61B, EEF1AKMT1, ANAPC10, DDX19A, ZNF197, WBP4, CASP8AP2, TIMM23B, YY2, MCPH1, COPS2, TTC33, PRIMPOL, BAZ1B, SEC23A, NDUFAF2,
ZNG1B, MTDH, TYW3, KIAA1143, UTP23, DPH6, OTUD6B, PET117, UBXN2A, USP34, METTL15, CLCC1, TRIM32, MNAT1, ZXDA, FAM133B, WDR44, ATF1, UTP14C, ZNF790, ZNF805, PPP2R5E, TRIM44, LYSMD3, COA7,
CHM, AP4E1, PAIP1, RWDD1, ZNF283, ZCCHC4, RRP15, OGFOD1, BECN1, NUFIP1, KLHL20, TTF1, DDX6, UBE3A, RAB30-DT, MED1, ARMC1, SRR, CHURC1, FAM185A, C11orf58, ZNF649, PHAX, DPH3, TAF5L,
UBE3C, RBM27, ZNF354C, FTO, GLUD1P3, RALGAPA1P1, PTCD2, AIRIM, RDH14, VEZT, LARP7, EIF2S1, TSTD2, USP14, PRPF18, STXBP4, USP9X, EFR3A, RSRC1, ESF1, ITGB1, SLC7A6OS, ZNF45, SATL1, ZNF148,
TIGD7, PCDHGB3, VPS37A, MMGT1, TSEN15, ZCCHC10, MIGA1, RPAP3, ASNSD1, KLHL27, MBNL1-AS1, USP16, LRP12, INTS12, PDCL3, ZNF71, FCF1, HMGN4, STAG1, ZNF527, B3GALNT2, RAB3GAP2, RWDD4, SBDS, MTRF1L,
POLR2M, TAF3, ZNF778, YAE1, ZNF383, ZBTB6, MAP3K20, CSDE1, SACS, MRPS18C, SETD7, WDCP, ATRX, MSANTD3, VEZF1, SSPN, ZNF568, SYNC, NEXN, ZNF699, TCEA1, ZNF287, OPN1SW, NSRP1, TATDN1,
NSMCE2, SERF1A, METTL5, TSR1, LCMT2, ERCC8, MBNL1, NAF1, ABCB10, GIN1, TWSG1, NANP, PEX12, ENOX2, BRF2, PRKRA, RECQL, UFSP1, CWC22, POMK, ZNF17, CWC27, GPN3, ATG5, ATE1,
MTREX, SSR4P1, HCG11, YTHDF3, CFL2, ZNF620, GUSBP5, YME1L1, PYROXD1, CEBPZ, MED21, ZBTB2, METTL2A, PCDHGA4, CHAMP1, LINC00630, NOL7, ZNF644, WASHC5, KPNA4, MKLN1-AS, DEK, TRAM2-AS1, FYTTD1, PPP1R8,
PCDHGB4, SPIN2B, ABRAXAS2, PBRM1, QNG1, NAA15, SGCB, PYGO1, RSF1, ZNF146, UBQLN1, ERCC6L2, CAPN7, CUL5, DNAJC13, KBTBD4, KPNA3, ZNF614, UPRT, CAPZA2, COX11, METTL16, PDAP1, TYW2, SZRD1,
ARL14EP, ZNF221, MAK16, PDE12, C5orf22, IMMP2L, FASTKD2, EPRS1, VRK2, ICMT, UEVLD, PLAA, ZNF623, ZNF573, DARS1, FAM20B, CLIP1, ANO6, TNPO1, PRMT3, EEA1, EIF3C, CHRAC1, MED14OS, UFL1,
SDAD1P1, EIF3A, GTPBP8, DNAAF10, EPM2A, OSTM1, SP2-AS1, RNF44, SRSF10, MSANTD4, RHBDD1, RAD1, PCDHGA7, RBM18, RRS1, PNO1, ZFHX3, UFSP2, LLPH, MRPL1, MTCP1, CPSF2, MAVS, BMI1, ZNF480

Transcription factor: PURA (purine rich element binding protein A)
